Organism: Homo sapiens
Source: ChEA3 tissue library, endocrine glands
Content: genes co-expressed with the factor in samples of this tissue

Co-expressed genes (300):
FGGY, ZNF583, RP13-198D9.4, SHQ1, SHISAL2A, USP9YP4, BCL7A, HEMK2, ZNF19, SCART1, ABCB9, IGHVII-44-3, TPCN2, ITSN1, METTL22, TMEM217, UBE2Q2P6, MYO19, ACSM2A, MPP4, GUSB, SIGLEC14, IFI35, RPSAP51, RAB40A,
COX7CP1, RP11-82O19.2, FEZ1, PATE4, KRT18P26, RCSD1, ZNF37A, ADAD1, ODF1, RAB40AL, PHB1P7, BANF1P4, CTRC, DMAC2L, RP11-40B20.1, RP3-497J21.1, CD200R1L, SNRPCP4, NTAN1P2, RP11-1195F20.7, HSF2BP, RPL7L1P9, DUTP8, RP11-415D17.1, RPL21P33,
AC098614.2, RP11-1319K7.1, RP11-195E2.2, DHX57, UBE2V2P2, HSPE1P27, PRELID3BP3, HMGB3P23, ZNF280D, KRTAP4-11, RP11-188C12.2, WBP1LP7, ZNF479, SIGLEC29P, P2RY10BP, ZNF432, DYNAP, RPL35P6, ANKRD20A17P, SPIC, GLULP3, SNX19P1, SYF2P2, MTCO1P17, RP11-534I8.1,
AL031601.4, LGALS9B, MTND6P7, RP11-501C14.7, CCDC200, CTD-2139B15.1, PIP5K1P2, OR2AF1P, CMSS1, NPC1L1, RP11-439E19.6, RBMXL2, RP1-121G13.3, PPATP1, FGL1, VN1R71P, CTD-2311A18.1, ADGRE4P, OR2T2, RP11-136I14.3, CTD-2537I9.19, RPL31P12, OR10AE1P, AL022067.1, FRMD4A,
KCNV1, TMIGD3, PHB1P19, THOC5, WDR45BP1, RP11-104D3.2, SEPTIN7P5, RP11-849H4.2, GPR26, ST13P15, ZRSR2P1, BSND, RP11-139K1.2, SUPT20HL2, RP11-466C23.5, MIA-RAB4B, RP4-595K12.2, NBPF3, RP11-139E19.2, AC069154.4, GABRA6, RP11-755J8.1, RP11-467H10.1, PTCD3, RP11-814E24.3,
RHOXF1, NPM1P17, CHCHD6, HHIPL1, MTND1P11, CFAP92, WTIP, CT45A7, RP11-444J21.2, ZFAND4, RP11-364P2.2, OR10AA1P, SDR42E1, AP000705.8, CD200R1, DCLRE1CP1, TKTL1, RPL35AP3, SUN3, GSTP1P1, AC015688.3, RP11-134E15.1, AC006116.20, OR52S1P, LIPT1P1,
LANCL3, RP5-1009N12.1, HAUS1P3, EPB41L4A, AC005017.2, RP4-630J13.1, C2orf92, RP11-1081L13.3, CTD-2313J17.3, RP1-276J11.3, CTD-2370N5.3, RP3-419C19.2, OR4B2P, RP11-643N23.1, TMEM132B, AC006028.11, APBB1IP, RP11-274B18.3, HNRNPA1P31, PRPS1L1, RP4-717M23.2, AC135999.2, CDCA4P2, DENND6A, JKAMPP1,
NACAP6, AC104306.4, EEF1A1P10, RP11-1315F8.2, PDS5B, CTD-2335O3.2, CCDC196, RP11-294O2.1, PMS2P5, RP1-152L7.9, DNAJA1P4, DSTNP4, MTCO3P21, DNAH9, OR6C6, RP11-547L9.1, RP11-211N8.3, PUS10, TMF1P1, RPL36AP10, BCL2L14, OR5M11, GAGE12E, INTS12, ARL2BPP4,
CXCR2P1, CTB-25J19.1, RP11-642D6.1, RP11-864G5.1, FBXO48, RP11-312A15.3, NOL12, CDK4P1, RPSAP60, MTND2P20, DEPDC5, AC083863.5, ZNF670-ZNF695, RP11-107P7.6, TET1, HPGDS, DMBX1, RP11-545M17.3, RP11-597G23.1, RBM22P13, RPL5P6, RP11-157J24.1, NRBF2P3, RP11-166J5.1, NME4,
VTI1A, PP2D1, RP11-252A24.2, CTB-159G17.3, TMC7, RPL21P44, RPSAP2, C5AR2, RP11-759A9.2, VWA2, RP11-111F16.2, RP4-673D20.3, ACTG1P10, ABCA11P, CYP2A6, CIR1P2, RP11-7D5.2, FAM227A, KRTAP4-7, RAD9B, RPL21P28, CT45A10, GPBAR1, RARS1P1, RP11-81M19.1,
CLNK, OR10W1, PSMA3P1, ADAP2, NPM1P13, RP11-458I7.1, AC092933.4, PDP2, MROH9, AGBL1, RGPD4, CTD-2192J16.24, ZNF679, PODNL1, RP11-1217F2.22, SLC9A7, FMO3, PLA2G4D, C3orf62, RTP1, ATP10B, SRD5A3P1, ZBP1, BUD23, PPIL6,
SCN3B, SLC15A5, KLKP1, CTD-3018O17.6, DENND2A, CCDC144BP, VDAC1P10, RPL21P131, FOLR2, COA1, EXOSC2, MTND5P15, HNRNPA3P4, RP11-555K12.2, UBE2Q2P16, MTND4P21, PRSS41, HMGN2P27, RAB9A, DNAJC18, CCSAP, RP11-972K6.1, HSPE1P10, KIRREL3, TCF7L2

Transcription factor: ZNF773 (zinc finger protein 773)
